Gene list: PMC11588066-pnas.2410331121.sapp.pdf-140-RORA-AS1_RORA
Species: Homo sapiens
Database: Harmonizome dataset Rummagene Transcription Factor Associations 2026
Study: PMC11588066
Set type: transcription factor
Association: gene-transcription factor associations from automated text-mining of biomedical literature
Measurement: association by text-mining

Genes (40):
HTRA1, KNOP1, NAV2, FERMT2, BRINP2, ZNF684, DNAH11, RBMS3, NIBAN1, ZFPM2, MARCHF3, MAP2K6, ACTN2, KLKB1, RAVER2, BMP2K, KRCC1, EMC2, TBC1D1, NPNT, SCD, FADS2, GANC, MYH14, EPHX1,
TLE1, P2RX7, GABPB2, TTC12, CDK5RAP2, KLHL25, ELN, NSUN7, GPCPD1, LTBP1, ESRRG, CRADD, HEATR5A, PIR, ALDH2
